Organism: Homo sapiens
Source: ChEA3 tissue library, pancreas
Content: genes co-expressed with the factor in samples of this tissue

Co-expressed genes (300):
HSBP1, SAP18, C1orf50, MTHFS, MED11, ISCA2, NDUFA12, SARNP, ARL3, NSL1, CWC15, MDP1, WASHC3, SNAPIN, ATP5MG, TRAPPC4, COX16, COMMD3, IFT43, ETFRF1, LCMT1, SVBP, PPCS, SAT2, SDHAF2,
PCBD1, COX4I1, TMEM208, SRP14, DPCD, PTS, NTPCR, LSM10, MRPL46, VPS29, IFTAP, TMEM35B, CISD1, HIKESHI, TIMM22, MRPL57, PIGBOS1, NDUFC2, CIAO2B, NDUFAB1, TMEM258, CHCHD1, LAMTOR5, CNPY2, LAMTOR2,
IFI27L1, IMMP1L, TMEM256, ANAPC16, TM2D1, MPC2, MED4, GGPS1, PFDN5, NDUFB8, ACYP1, MRPS14, NUDT7, TIMM8B, DERL2, TRAPPC2L, COMMD6, POP5, TRMT112, NEDD8, MRPS21, UQCC4, TRAPPC3, TMEM216, GTF2A2,
LYSET, SNAPC5, CENPS, NAA38, PARK7, VPS72, HDDC3, IFT25, COX14, BLOC1S1, MRPS31, NDUFS5, SELENOH, TMEM126A, MICOS10, PHYH, MYL6B, KBTBD3, CAMTA1, TMEM186, SPAG7, KLHDC9, RWDD3, NDUFB10, ATP5IF1,
NDUFAF1, TMEM223, MGMT, UCHL3, VKORC1, C12orf57, CCDC28B, SKIC8, RTRAF, ORMDL2, LYRM1, CRADD, EMC4, C11orf58, C11orf71, PTPMT1, MGST3, MRPL55, NOP10, TXNDC17, PSMB5, UQCC6, TMEM219, SPRYD7, C1orf122,
PFDN2, RABIF, CFAP68, DYNLL1, ELP4, UFC1, IFI27L2, ARL2, GSTO1, MED19, EEF1AKMT1, SPCS2, ST20, GABARAP, RPL36AL, RPL32P29, FLYWCH2, BACC1, PMVK, SUMO1, RNLS, SDSL, BOLA2, PSMB6, NPC2,
ATP5MC2, SMCO4, MRPL43, CZIB, NSMCE1, EAPP, TMEM126B, TIMM9, TMBIM4, AKIP1, COX6A1, GNG10, DMAC1, PYM1, C15orf61, TMEM218, RNASEH2C, MTIF3, BORCS5, EMC6, AAMDC, TSFM, CHMP4A, H2AJ, EXOSC1,
GLOD4, ACTR10, C11orf98, NFU1, RPAIN, SMIM10L1, COA8, C14orf119, CKLF, BOLA1, ITGAE, PIN4, JTB, EMC9, TATDN3, TMCO1, RAMAC, MEAF6, MRPL21, C10orf143, UQCC3, GOLT1A, SRI, ISCU, POMP,
MTERF2, SERF2, COMMD9, HMGN3, SCGB2A1, GON7, DPM3, FAM227B, EBPL, SIVA1, TSTD1, EXOSC8, SERP2, BCAS2, COQ7, ELOB, IMP3, FKBP3, PIERCE2, UROS, GABARAPL2, CYB5D2, CTXN2, NDUFC2-KCTD14, SERGEF,
TMEM179B, C1orf53, YIF1A, LYPLAL1, ZNF576, TMEM53, DGUOK, DIABLO, AC007906.1, TAF12, DPY30, ZCRB1, MRPS11, RMND1, SMIM26, RIIAD1, AKR7A2, POLR2G, PMF1, DUSP12, STX8, DRAM2, CUEDC2, MRPL52, SNRPF,
NDUFB6, DEMA1, BORCS7, SLIRP-OT1, MRPS15, CTD-2574D22.6, RPS27L, MRPL20, RNF7, NBDY, METTL18, CIAO2A, MAGOH, C8orf76, ATRAID, RP11-359H3.1, COX5A, MSRB2, FKBP2, IMMP2L, POLR3K, COX8A, CHURC1-FNTB, MRPL48, FMC1,
ERG28, COA5, SS18L2, COA3, SMIM20, CFAP300, HSCB, EMC7, MRLN, ZNF32, MED31, DUT, RP11-111F5.5, GTF3A, ATP5MJ, RPL5P8, SMIM1, COMMD1, NUDT17, SCNM1, APOO, SWI5, CMC2, DCTN3, MRPL51

Transcription factor: THYN1 (thymocyte nuclear protein 1)
